H3K4me1_CD4+ CD25int CD127+ Tmem Primary Cells
Homo sapiens, Harmonizome dataset Roadmap Epigenomics Histone Modification Site Profiles

Set type: histone modification site profile
Association: gene-histone modification site profile associations by modification of histone near gene in cell or tissue
Measurement: histone DNA-binding by ChIP-seq

Genes (1425):
ABCA5, ABCB6, ABCD4, ABCG1, ABCG4, ABHD1, ABHD5, ABT1, ABTB2, ACBD5, ACHE, ACKR3, ACP6, ACSF2, ACTMAP, ACTN3, ACY1, ACYP1, ADAM8, ADAM9, ADAT2, ADGRE5, ADGRF3, ADISSP, AFG1L,
AGAP2, AGBL3, AGBL5, AGL, AGO3, AHNAK, AHNAK2, AIFM2, AK7, AK9, ALAS1, ALDOC, ALG1, ALG10, ALKBH1, ALKBH8, ALPK2, AMN1, ANAPC15, ANGEL1, ANGPTL6, ANKEF1, ANKLE1, ANKRA2, ANKRD26,
ANKRD29, ANLN, ANTKMT, ANXA1, ANXA11, AOAH, AP1S1, AP4S1, APAF1, APBB3, APOBR, ARAP3, ARC, ARFIP2, ARG2, ARHGAP17, ARHGAP9, ARHGEF18, ARHGEF37, ARHGEF40, ARL2, ARL2-SNX15, ARL6, ARMC12, ARMC7,
ART5, ASCC1, ASF1B, ATF5, ATF6B, ATL3, ATOSB, ATP12A, ATP1B2, ATP23, ATP5MC3, ATP5MK, ATP6V1C1, ATP6V1C2, ATP8B2, AUNIP, B3GAT2, B3GNT8, B4GALNT1, B9D1, BABAM1, BABAM2, BBOF1, BBS1, BBS10,
BBS2, BBS7, BCAN, BCAS4, BCL2L12, BCL2L15, BDH2, BECN1, BIN1, BLOC1S6, BLVRB, BNIP3L, BORCS6, BRCA1, BRF2, BRME1, BTBD9, BTLA, BTN2A3P, C10orf55, C11orf91, C15orf40, C16orf54, C17orf107, C18ORF21,
C19orf12, C19orf47, C1orf162, C1orf53, C1orf56, C1orf74, C1QL4, C1RL-AS1, C20orf96, C22orf23, C2CD4C, C2orf69, C3orf52, C3orf62, C5orf22, C5orf63, C8orf33, CA13, CACYBP, CALY, CAMSAP2, CAND1, CAPN7, CARMIL2, CARMIL3,
CASC3, CASP2, CASP8, CATSPERZ, CAVIN1, CBR3, CC2D1A, CCDC124, CCDC136, CCDC142, CCDC148, CCDC15, CCDC150, CCDC159, CCDC163, CCDC184, CCDC25, CCDC39, CCDC43, CCDC6, CCDC82, CCDC87, CCKBR, CCL27, CCNB1IP1,
CCNB2, CCNE2, CCNP, CCR1, CCR5, CCS, CD101, CD2BP2, CD320, CD70, CD8A, CDC20B, CDC26, CDC37, CDC37L1, CDC6, CDIN1, CDK1, CDK10, CDK20, CDK4, CDK5, CDKN2B, CDR2L, CEACAM1,
CEACAM21, CEBPE, CELF6, CENPH, CENPM, CEP126, CEP131, CETN3, CETN4P, CFAP119, CFAP210, CFAP251, CFAP276, CFAP299, CFAP53, CFAP58, CFAP69, CFLAR-AS1, CHAC1, CHCHD1, CHCHD5, CHD9, CHM, CHMP2A, CHMP4C,
CHRNA5, CHRNA6, CHRNE, CIDEB, CIDECP1, CKAP2L, CLCC1, CLCN3, CLDN7, CLEC12A, CLIC3, CLIC4, CLN5, CLPTM1, CNOT4, CNOT9, CNPPD1, CNPY2, CNTROB, COG6, COMMD4, COMMD9, COPE, COPG2, COPS7A,
COPS9, COQ8A, CORIN, COX6A1, COXFA4L2, CPEB4, CPED1, CRABP2, CRADD, CRAT, CRELD1, CROCC, CRTC1, CRYGN, CS, CSF2, CSF2RA, CSNK1G1, CSTPP1, CTTNBP2NL, CTU1, CWC25, CWF19L2, CYB561A3, CYB5B,
CYB5D1, CYC1, CYP51A1, CYRIB, CZIB, DACT3, DAGLB, DARS1, DCAKD, DCBLD2, DCLRE1C, DDB1, DDX20, DDX23, DDX49, DDX54, DEFB129, DELE1, DEPDC1, DEPDC5, DEPTOR, DGCR6, DGLUCY, DHDH, DHFR2,
DHRS1, DHX35, DHX40, DHX57, DIABLO, DLL3, DLX4, DMAC2, DNAAF10, DNAH3, DNAI2, DNAI3, DNAJB12, DNAJC1, DNAJC16, DNM1, DOK4, DPH2, DPP3, DRC4, DRG1, DROSHA, DUS2, DUSP18, DUSP3,
DYNC2I2, DYNLRB2, DYRK3, EAF2, EBF2, EFCAB13, EFEMP2, EFHC1, EFL1, EFNA4, EGR3, EGR4, EHD3, EID2B, EIF2B2, EIF3H, EIF4EBP3, ELAC1, ELAPOR1, ELMOD2, ELMOD3, ELOVL3, ELP4, EMC4, EMC6,
EMG1, EMILIN2, EML2, EMP1, ENGASE, ENHO, ENKD1, ENO2, ENTPD3-AS1, ENTPD5, ENTR1, EPHX3, EPS8, ERAP2, ERCC1, ERGIC2, ERGIC3, ERI1, ERP29, ERRFI1, ESAM, ESD, ESPL1, ETNPPL, ETV5,
EVA1B, EXOC1, EXOSC1, EXOSC9, EXPH5, FAM111B, FAM151B, FAM162A, FAM167A, FAM169A, FAM174A, FAN1, FANCD2, FANCG, FBXL9P, FBXO4, FBXO43, FBXW9, FCHSD1, FDXACB1, FIG4, FIRRM, FKBP1B, FKBP2, FKBP5,
FKBP7, FLJ22184, FLJ30679, FLNC, FLT3, FNDC11, FOSL1, FOXRED2, FPGT, FPGT-TNNI3K, FSBP, FSD1L, FUCA2, FXYD2, FXYD7, G6PC3, GAA, GAD1, GADD45A, GAL3ST4, GALC, GALNT11, GAR1, GAS2L3, GATA4,
GATB, GBA2, GBGT1, GCA, GCDH, GCN1, GDE1, GFOD2, GFOD3P, GGACT, GGN, GHDC, GHSR, GINS1, GINS4, GIPR, GJC3, GLMP, GLOD4, GMEB1, GMPPA, GNAI3, GNB4, GNG3, GOLGA2,
GOLGB1, GOSR1, GP5, GPATCH3, GPATCH4, GPC5, GPR19, GPR3, GPRC5B, GPRC5C, GPS2, GRHL2, GRHPR, GRWD1, GSS, GSTM4, GSX2, GTF2F1, GTF2F2, GTSE1, GTSE1-DT, GUCY2D, GZMK, GZMM, H1-4,
H2BC10, H2BC26, H4C9, HACD4, HADH, HAS3, HAT1, HBM, HCG11, HCG25, HCK, HCST, HDAC11, HDGF, HELLS, HEMK2, HENMT1, HERPUD1, HES2, HEXA, HEXA-AS1, HEXB, HIKESHI, HIRA, HLA-H,
HLX, HMGCS1, HMGN2, HMGXB3, HMOX1, HMSD, HNRNPA1L2, HNRNPF, HNRNPL, HOTAIRM1, HOXA1, HOXB2, HOXB9, HPD, HSD17B14, HSPA4, HSPBP1, HTATIP2, HYAL3, HYPK, IARS2, IBTK, ICAM1, ICAM3, ICAM5,
ID1, IDH3A, IDH3B, IER3, IFNLR1, IFT172, IFT20, IFT56, IFT81, IGF2BP1, IGF2BP3, IGSF9, IKZF4, IL17D, IL18BP, IL18RAP, IL27RA, IL2RB, ILDR2, IMMP1L, IMMP2L, IMPDH1, IMPDH2, INKA1, INO80B,
INO80B-WBP1, INTS4, IPO13, IQCB1, IQGAP3, IRAG2, IRF6, IRGQ, ISL2, ISOC2, ITFG2, JMJD6, JOSD2, JRKL, JUP, KCNN1, KCTD13, KCTD17, KHDC4, KHK, KIAA0319, KIAA1143, KIAA1191, KICS2, KIF15,
KIF1B, KIF3A, KIFAP3, KIZ, KLC2, KLHDC8B, KLHL12, KLHL27, KLHL28, KLHL8, KNSTRN, KRABD3, KREMEN2, KRI1, KRT10-AS1, KRTAP16-1, KRTCAP2, L3MBTL2, LAMP1, LAMTOR3, LANCL2, LARS2, LCA5, LCMT2, LEF1,
LENG9, LEO1, LGALS9, LIMA1, LIME1, LIMK2, LINC00173, LINC00466, LINC00574, LINC00652, LINC00852, LINC01011, LINC01547, LINC02913, LIPG, LKAAEAR1, LMBRD1, LMTK3, LNPK, LOC100130950, LOC100131496, LOC100270746, LOC100270804, LOC100288846, LOC100505658,
LOC100505918, LOC100507250, LOC100507373, LOC284023, LOC285626, LOC285847, LOC339529, LOC339807, LOC389705, LOC400927, LOC401052, LOC440461, LOC643733, LOC728743, LRFN3, LRP10, LRRC23, LRRC34, LRRC56, LRRIQ3, LSM10, LYPLA2, LYPLAL1, LYRM2, LYSMD1,
LZIC, MAD2L1BP, MADD, MAGOHB, MAK, MAN1B1, MAN2C1, MANSC1, MAP1LC3B2, MAP2K2, MAP2K4, MAP3K12, MAP3K13, MAP4K1, MAP7, MAPK11, MAPK6, MARCKS, MATCAP2, MATR3, MC1R, MCAT, MCCC1, MCEMP1, MCM8,
MCOLN1, MCRIP1, MDM2, MED18, MED31, MED8, MEGF8, MESD, METAP1D, METTL14, METTL18, METTL22, METTL23, METTL26, METTL2B, MGARP, MIAT, MICAL2, MIR1181, MIR1205, MIR1248, MIR1282, MIR129-2, MIR1304, MIR148A,
MIR29A, MIR29B1, MIR3136, MIR3185, MIR3199-2, MIR320A, MIR330, MIR3609, MIR3680-1, MIR378D2, MIR4658, MIR4734, MIR4754, MIR4779, MIR548C, MIR646HG, MIR648, MIR9-1, MIRLET7A1, MIS18BP1, MIX23, MKKS, MKNK1, MKS1, MLXIP,
MMRN1, MORN2, MOV10, MPDU1, MPG, MPND, MPP2, MPZL3, MR1, MRM1, MRM3, MRPL2, MRPL43, MRPS15, MRPS16, MRPS18A, MRPS21, MRPS33, MRRF, MSANTD4, MT1DP, MT1E, MTCL3, MTERF2, MTF1,
MTHFSD, MTIF2, MTUS1, MUS81, MVP, MXD3, MYADM, MYCBPAP, MYCL, MYD88, MYG1, MYH7B, MYO1C, MYO5C, MYO6, MYOF, MZF1, N4BP1, NAA80, NABP2, NADSYN1, NAPRT, NAPSA, NAT14, NAXE,
NBPF1, NBR2, NCAPD2, NCCRP1, NDFIP1, NDRG3, NDUFA13, NDUFAF3, NDUFAF4, NDUFB5, NDUFB7, NDUFV1, NECTIN2, NEIL3, NEK3, NES, NEUROG2, NFATC4, NFRKB, NHEJ1, NIBAN3, NIM1K, NIPAL1, NISCH, NIT1,
NKAPD1, NKX2-2, NKX2-5, NKX3-2, NLE1, NME1, NME1-NME2, NME3, NOD2, NOL3, NOL9, NOLC1, NOP2, NOP9, NOS1AP, NPAS1, NPHP1, NQO1, NQO2, NR1H3, NR4A3, NR6A1, NRAS, NRDE2, NRGN,
NRP1, NSMCE3, NSUN3, NUBPL, NUCB2, NUDT16, NUDT17, NUDT22, NUP107, NUP133, NUP210L, NUP43, NUP93, NXPH3, OCIAD2, OLIG2, OPA1, OS9, OSBPL1A, OSBPL9, OTOP2, P2RX1, P2RX6, PA2G4, PABPC1L,
PACRGL, PAFAH2, PAM16, PARP3, PARPBP, PAX6-AS1, PCDH12, PCDHB14, PCDHGC3, PCGF3, PCNA, PCNX2, PCSK4, PDCD11, PDE7A, PDSS2, PEA15, PEF1, PEG10, PET100, PEX11G, PEX16, PEX26, PEX3, PGAM2,
PGAP3, PGRMC2, PHB2, PHETA1, PHETA2, PHF20L1, PHLDA2, PHOSPHO2, PHOSPHO2-KLHL23, PIAS3, PIGM, PIH1D2, PIK3CD-AS1, PIK3R3, PIK3R6, PIP4K2C, PIP5K1A, PISD, PKMYT1, PKN3, PLA2G12A, PLA2G6, PLBD2, PLCXD2, PLD3,
PLEKHB2, PLEKHG3, PLEKHH2, PLXNA2, PMPCA, PNKP, PNO1, PNPLA4, POC5, PODNL1, POLDIP2, POLQ, POLR1A, POLR1B, POLR1C, POLR1G, POLR2F, POLR2I, POLR2M, POLR3D, POLR3H, PPAN, PPAN-P2RY11, PPCS, PPFIBP1,
PPM1F, PPM1N, PPP1R13L, PPP1R36, PPP2R5B, PRF1, PRKAB1, PRKACB, PRKCG, PRMT2IP, PROM1, PRPF18, PRPF31, PRPF39, PRPF4, PRR14, PRR19, PRRC1, PRSS33, PRSS57, PSD3, PSMB10, PSMB7, PSMC3IP, PSMC4,
PSMD9, PTCD3, PTDSS2, PTER, PTGES3, PTP4A1, PTPN23, PUS3, PYDC1, PYROXD2, QARS, QRSL1, RAB1B, RAB27A, RAB28, RAB4B, RAB4B-EGLN2, RAET1K, RAET1L, RANGAP1, RAPGEF3, RARRES1, RASSF4, RBL1, RBM18,
RBM42, RBMS2, RBSN, RCN2, RCN3, REM2, RERG, RETSAT, REX1BD, RFC3, RFC4, RGMB, RGP1, RHBDF2, RHEBL1, RHOBTB3, RIGI, RIMS3, RIN1, RING1, RIPK4, RITA1, RMDN1, RNASE6, RNASEH1,
RNF13, RNF130, RNF138, RNF145, RNF182, RNF25, RNF26, RNF32, RNF32-DT, RNF39, RNGTT, RNLS, RNU11, ROCK1P1, ROPN1L, RPL23A, RPL27, RPL37A, RPL39L, RPL8, RPLP0, RPP25, RPS27A, RPS6KB1, RPS8,
RPSA2, RPUSD3, RRP9, RSAD1, RSU1, RTL6, RTN4IP1, RUVBL1, S100A9, S100P, S100Z, S1PR5, SAMD3, SAMM50, SAP30BP, SAP30L, SARM1, SCAMP2, SCAND1, SCAP, SCARF2, SCARNA16, SCIN, SCPEP1, SCRT2,
SDF2L1, SDHAF1, SDR39U1, SDR42E1, SEC14L2, SEC23IP, SECTM1, SELENOS, SELENOV, SELL, SEMA4B, SENP3, SENP3-EIF4A1, SERINC4, SERPINE1, SERTAD1, SERTAD2, SETD1A, SGCE, SGK3, SH2B1, SH2B2, SH3BGR, SH3PXD2A, SH3TC1,
SHB, SHBG, SHC4, SHISA2, SHQ1, SIL1, SIX5, SKA2, SKAP2, SKIC3, SLAMF8, SLC12A9, SLC16A11, SLC16A5, SLC17A3, SLC18B1, SLC25A12, SLC25A20, SLC26A5, SLC27A4, SLC2A4, SLC2A6, SLC30A3, SLC35B3, SLC35E4,
SLC38A7, SLC39A11, SLC4A2, SLC68A1, SLC9B1, SLFN12, SLIRP, SLX4, SMAD6, SMIM26, SMU1, SNAI1, SNAI2, SNAP23, SNAPC1, SNF8, SNHG11, SNHG4, SNORA14B, SNORA16A, SNORA17B, SNORA18, SNORA21, SNORA3A, SNORA44,
SNORA52, SNORA5B, SNORA6, SNORA63, SNORA71D, SNORA81, SNORA9, SNORD100, SNORD110, SNORD139, SNORD16, SNORD18A, SNORD24, SNORD29, SNORD30, SNORD32A, SNORD33, SNORD42B, SNORD45B, SNORD51, SNORD55, SNORD58A, SNORD60, SNORD65, SNORD74,
SNORD75, SNORD87, SNORD96A, SNPH, SNRPC, SNX32, SNX4, SOAT2, SPATA20, SPATA24, SPATA32, SPC24, SPINDOC, SPP1, SPR, SPTBN5, SRP19, ST6GALNAC1, STAMBP, STARD10, STAT5A, STK11IP, STK36, STK40, STX3,
STYK1, SUB1, SUCLA2, SUMF1, SV2C, SWI5, SYF2, SYT5, SYT6, SYTL1, SYTL2, SYTL3, TAF12, TAF13, TAF1A, TAF2, TAGLN2, TAX1BP3, TBC1D13, TBC1D15, TBC1D16, TBC1D2, TBC1D23, TBC1D25, TBC1D31,
TBCB, TBK1, TBL1X, TBPL1, TBR1, TBX1, TCF24, TCHP, TEFM, TEKT1, TEKT3, TELO2, TET2, TFCP2, TFIP11, TFPT, TGFA, THAP7-AS1, THEMIS, THG1L, TIMM10B, TKFC, TLL2, TLR3, TLR9,
TLX2, TM2D2, TM7SF2, TM9SF2, TMEM101, TMEM106C, TMEM11, TMEM128, TMEM138, TMEM139, TMEM14B, TMEM167B, TMEM177, TMEM181, TMEM183A, TMEM183BP, TMEM205, TMEM208, TMEM216, TMEM219, TMEM231, TMEM253, TMEM255B, TMEM266, TMEM267,
TMEM272, TMEM45A, TMEM68, TMEM69, TMEM72-AS1, TNFAIP1, TNFRSF4, TNFSF13B, TOGARAM1, TOMM22, TOMM40L, TOPBP1, TOPORS, TOX2, TPM1, TRAPPC1, TRAPPC14, TRIAP1, TRIM17, TRIM2, TRIM22, TRIM46, TRIM56, TRIM7, TRIP10,
TRMT1, TRMT6, TRNP1, TRPM2, TRPV3, TSACC, TSC1, TSPAN17, TSPAN3, TSSC4, TSTD1, TTF2, TTK, TTLL6, TTLL9, TTPAL, TUBA8, TUBD1, TWNK, TXLNB, TXNDC17, TXNL1, TYRO3, TYW2, TYW5,
UBA6, UBA7, UBE2V1, UBL7, UBLCP1, UBR4, UEVLD, UFL1, ULBP1, UMODL1, UNC13D, UQCC1, UQCRFS1, URB1, URB1-DT, URM1, USE1, USP18, USP2, USP37, UTP15, UTP3, UTP6, VDAC2, VKORC1,
VMA12, VMAC, VMO1, VNN2, VPS18, VPS35L, VPS4B, VSTM2B, VWA5B2, WARS2, WBP2NL, WDR38, WDR54, WDR6, WDR73, WDR86, WIPF2, WNT3, WNT6, WSB1, WWOX, XAB2, XPA, YARS1, YIF1B,
YIPF3, ZAP70, ZBTB26, ZBTB47, ZC3H10, ZC3HC1, ZDHHC16, ZFAND2B, ZFYVE19, ZKSCAN1, ZKSCAN4, ZMYND11, ZNF107, ZNF132, ZNF17, ZNF181, ZNF20, ZNF221, ZNF222, ZNF230, ZNF234, ZNF235, ZNF252P, ZNF252P-AS1, ZNF263,
ZNF271P, ZNF284, ZNF296, ZNF3, ZNF324, ZNF345, ZNF382, ZNF420, ZNF436, ZNF438, ZNF446, ZNF45, ZNF473CR, ZNF491, ZNF497, ZNF510, ZNF527, ZNF529, ZNF546, ZNF561, ZNF568, ZNF576, ZNF579, ZNF583, ZNF594,
ZNF611, ZNF615, ZNF621, ZNF624, ZNF652, ZNF668, ZNF684, ZNF70, ZNF701, ZNF763, ZNF774, ZNF778, ZNF785, ZNF790, ZNF808, ZNF816, ZNF816-ZNF321P, ZNF829, ZNF836, ZNF837, ZNF875, ZNF890P, ZNHIT6, ZSCAN22, ZSCAN30
